alpha-sialidase activity
Gallus gallus, Gene Ontology annotations

Catalysis of the hydrolysis of alpha-glycosidic linkages in oligo- or poly(sialic) acids.

Identifier: GO:0016997
Parent terms: is a hydrolase activity, hydrolyzing O-glycosyl compounds
Child terms with annotated genes: exo-alpha-sialidase activity (3)
Aspect: molecular function
Evidence codes: IEA electronic annotation

Genes annotated directly (1):
- NEU3 (neuraminidase 3): enables, IEA

Further genes annotated to more specific terms (2):
- NEU4 (sialidase 4)
- NEU2 (neuraminidase 2)
